Organism: Homo sapiens
Source: DisGeNET, all sources
Class: Finding

Score 0.1 to 0.3 (6):
- CLCN7 (Cl-/H+ antiporter 7)
- COL1A1 (collagen type I alpha 1 chain)
- MTAP (methylthioadenosine phosphorylase)
- TBCD (tubulin folding cofactor D)
- TNFRSF11A (TNF receptor superfamily member 11a)
- SQSTM1 (sequestosome 1)

Disease: Fractures of the long bones
UMLS: C0240231
